Organism: Mus musculus
Source: Alliance of Genome Resources curated wild-type expression (part 5 of 6)
Aspect: anatomical structure

Genes expressed here, continued:
- Zmiz2: (TS22, RNA in situ) PMID:34321999
- Pbrm1: (TS22, RNA in situ) PMID:30186101; (TS22, RNA in situ) PMID:34321999
- H19 (H19, imprinted maternally expressed transcript): (TS22, RNA in situ) PMID:21862448
- Trim2: (TS22, RNA in situ) PMID:34321999
- Scarb1: (TS22, RNA in situ) PMID:34321999
- Fezf2: (TS23, RNA in situ) PMID:24618363; (TS22, RNA in situ) PMID:20436479; 5 more
- Hs3st1: (TS24, RNA in situ) PMID:15944372; (TS22, RNA in situ) PMID:20798045
- C3: (TS24, immunohistochemistry) PMID:28462915
- Abi2: (TS24, RNA in situ) PMID:10995551
- Mxd3: (TS22, RNA in situ) PMID:34321999
- Suclg2: (TS22, RNA in situ) PMID:34321999
- Cd63: (TS22, RNA in situ) PMID:21862448
- Ccnb2: (TS22, RNA in situ) PMID:34321999
- Rpp25: (TS22, RNA in situ) PMID:34321999
- Supt4a: (TS22, RNA in situ) PMID:34321999
- Peli1: (TS22, RNA in situ) PMID:34321999
- Zfp521: (TS22, RNA in situ) PMID:34321999
- Clic1: (TS22, RNA in situ) PMID:21862448; (TS22, RNA in situ) PMID:34321999
- Elk3: (TS22, RNA in situ) PMID:34321999
- Prim1: (TS22, RNA in situ) PMID:34321999
- Lfng: (TS24, RNA in situ) PMID:10675782; (TS20, RNA in situ) PMID:10675782
- Npepl1: (TS22, RNA in situ) PMID:34321999
- Slbp: (TS22, RNA in situ) PMID:34321999
- Svet1: (TS26, RNA in situ) PMID:21673655
- Arid1a: (TS22, RNA in situ) PMID:30186101; (TS22, RNA in situ) PMID:34321999
- Bmi1: (TS22, RNA in situ) PMID:30186101; (TS22, RNA in situ) PMID:20798045; 2 more
- Kcna2 (potassium voltage-gated channel, shaker-related subfamily, member 2): (TS22, RNA in situ) PMID:20436479; (TS24, RNA in situ) PMID:20436479; 1 more
- Prune2: (TS22, RNA in situ) PMID:34321999
- Mrps25: (TS22, RNA in situ) PMID:34321999
- Dscc1: (TS22, RNA in situ) PMID:34321999
- Mcm6: (TS21, immunohistochemistry) PMID:20724472; (TS22, RNA in situ) PMID:34321999
- Kctd6: (TS22, RNA in situ) PMID:19521500
- Pkia: (TS22, RNA in situ) PMID:34321999
- Clu (clusterin): (TS22, RNA in situ) PMID:34321999
- Serbp1: (TS22, RNA in situ) PMID:34321999
- Ybx1: (TS22, RNA in situ) PMID:34321999
- Sfswap: (TS22, RNA in situ) PMID:23818142
- Gnao1: (TS22, RNA in situ) PMID:34321999; (TS22, RNA in situ) PMID:20436479; 2 more
- Plag1: (TS23, RNA in situ) PMID:16193498
- Lrrfip1: (TS22, RNA in situ) PMID:34321999
- Rpa3: (TS22, RNA in situ) PMID:34321999
- Phf19: (TS22, RNA in situ) PMID:30186101; (TS22, RNA in situ) PMID:20798045; 1 more
- Srgap1: (TS24, RNA in situ) PMID:19137586
- Gmps: (TS22, RNA in situ) PMID:34321999; (TS22, RNA in situ) PMID:19521500
- Srf: (TS20, RNA in situ) PMID:20436479; (TS22, RNA in situ) PMID:20436479; 1 more
- Pxylp1: (TS22, RNA in situ) PMID:34321999
- Bcor: (TS22, RNA in situ) PMID:20436479; (TS22, RNA in situ) PMID:34321999; 3 more
- Neurod4: (TS22, RNA in situ) PMID:34321999
- Ankk1: (TS25, immunohistochemistry) PMID:27166167
- Raf1: (TS22, RNA in situ) PMID:34321999
- Acvr2b (activin receptor IIB): (TS22, RNA in situ) PMID:34321999
- Rfc4: (TS22, RNA in situ) PMID:34321999
- Mllt3: (TS21, knock-in reporter) PMID:19000783; (TS22, RNA in situ) PMID:34321999; 1 more
- Lrp4: (TS22, RNA in situ) PMID:34321999
- Mthfd1: (TS22, RNA in situ) PMID:34321999
- Trpc7: (TS22, RNA in situ) PMID:34321999
- Hat1: (TS22, RNA in situ) PMID:30186101; (TS22, RNA in situ) PMID:34321999
- Piezo1: (TS20, RNA in situ) PMID:38411929; (TS24, RNA in situ) PMID:38411929; 1 more
- Ctnnd2: (TS23, RNA in situ) PMID:10753311; (TS21, immunohistochemistry) PMID:10753311; 4 more
- Ehmt2: (TS22, RNA in situ) PMID:30186101; (TS22, RNA in situ) PMID:34321999
- Zfp451: (TS23, RNA in situ) PMID:21267068
- Lncpnky: (TS24, RNA in situ) PMID:25800779; (TS22, RNA in situ) PMID:25800779
- Gem: (TS22, RNA in situ) PMID:34321999
- Eea1: (TS22, immunohistochemistry) PMID:35013230
- Mir449a (microRNA 449a): (TS22, RT-PCR) PMID:27707753; (TS22, RNA in situ) PMID:27707753
- Sh3bp5: (TS22, RNA in situ) PMID:34321999
- A130088B03Rik: (TS23, RNA in situ) PMID:21267068
- Espl1: (TS22, RNA in situ) PMID:34321999
- Mir153: (TS22, RNA in situ) PMID:26212661
- Macf1: (TS20, immunohistochemistry) PMID:25224226; (TS23, immunohistochemistry) PMID:25224226
- Kirrel3: (TS22, RNA in situ) PMID:34321999
- Fstl1: (TS22, RNA in situ) PMID:34321999; (TS22, RNA in situ) PMID:18725516
- Klf15: (TS22, RNA in situ) PMID:34321999
- Zfp608: (TS22, RT-PCR) PMID:21873192
- 2510009E07Rik (RIKEN cDNA 2510009E07 gene): (TS22, RNA in situ) PMID:34321999
- Spag5: (TS22, RNA in situ) PMID:34321999
- Tnfaip8: (TS22, RNA in situ) PMID:34321999
- Tmed10: (TS22, RNA in situ) PMID:34321999
- Ak4: (TS22, RNA in situ) PMID:34321999
- Aplp1: (TS23, RNA in situ) PMID:10460257
- Mbd1: (TS22, RNA in situ) PMID:30186101; (TS22, RNA in situ) PMID:34321999
- Sp9: (TS22, RNA in situ) PMID:34321999
- Smc2: (TS22, RNA in situ) PMID:34321999
- Dvl3: (TS22, RNA in situ) PMID:34321999
- 4921524J17Rik (RIKEN cDNA 4921524J17 gene): (TS20, RNA in situ) PMID:20436479; (TS24, RNA in situ) PMID:20436479; 2 more
- Dtd1: (TS22, RNA in situ) PMID:34321999
- Slc15a2: (TS22, RNA in situ) PMID:34321999
- Epb41l3: (TS22, RNA in situ) PMID:34321999
- Grk5: (TS22, RNA in situ) PMID:34321999
- Atp2b1: (TS22, RNA in situ) PMID:34321999
- Rps9: (TS22, RNA in situ) PMID:19521500
- Lsm3: (TS22, RNA in situ) PMID:19521500; (TS22, RNA in situ) PMID:34321999
- Kdm8: (TS22, RNA in situ) PMID:34321999; (TS22, RNA in situ) PMID:30186101
- Cavin3: (TS22, RNA in situ) PMID:34321999
- Mycl: (TS23, RNA in situ) PMID:8657155
- Frmd5: (TS22, RNA in situ) PMID:34321999
- Rnf25: (TS22, RNA in situ) PMID:34321999
- Tspyl2: (TS23, immunohistochemistry) PMID:16374801; (TS20, immunohistochemistry) PMID:16374801
- Shc3: (TS22, RNA in situ) PMID:34321999
- Prex1: (TS22, RNA in situ) PMID:15858067
- Ccnyl1: (TS21, immunohistochemistry) PMID:34431536
- Tgfbr1: (TS22, RNA in situ) PMID:20436479; (TS20, RNA in situ) PMID:20436479; 1 more
- Esco2: (TS22, RNA in situ) PMID:30186101; (TS22, RNA in situ) PMID:17953485; 1 more
- Mrpl54: (TS22, RNA in situ) PMID:34321999
- Plppr5: (TS22, RNA in situ) PMID:34321999
- Polr1d: (TS22, RNA in situ) PMID:34321999
- Mrpl13: (TS22, RNA in situ) PMID:34321999
- Atp8b2: (TS22, RNA in situ) PMID:34321999
- Phf21b: (TS22, RNA in situ) PMID:42000103
- Rack1: (TS22, RNA in situ) PMID:34321999
- Celsr1: (TS22, RNA in situ) PMID:34321999; (TS23, RNA in situ) PMID:25191221
- Rpa2: (TS22, RNA in situ) PMID:34321999
- Polr2a: (TS22, RNA in situ) PMID:34321999
- Nfatc4: (TS22, RNA in situ) PMID:24352425; (TS22, RNA in situ) PMID:34321999
- Vma22: (TS22, RNA in situ) PMID:34321999; (TS22, RNA in situ) PMID:16378758; 2 more
- Arid1b: (TS22, RNA in situ) PMID:30186101; (TS22, RNA in situ) PMID:34321999
- Aebp2 (AE binding protein 2): (TS22, RNA in situ) PMID:30186101; (TS22, RNA in situ) PMID:34321999
- Lcor: (TS22, RNA in situ) PMID:20436479; (TS20, RNA in situ) PMID:20436479; 1 more
- Klf6: (TS22, RNA in situ) PMID:34321999
- Wscd1: (TS22, RNA in situ) PMID:34321999
- Lmo4: (TS22, RNA in situ) PMID:10512198
- Smarcd1 (SWI/SNF related BAF chromatin remodeling complex subunit D1): (TS22, RNA in situ) PMID:30186101; (TS22, RNA in situ) PMID:34321999
- Esco1: (TS22, RNA in situ) PMID:33798452
- Isy1: (TS22, RNA in situ) PMID:34321999
- Cdo1: (TS22, RNA in situ) PMID:34321999
- Tac2: (TS22, RNA in situ) PMID:34321999
- Hspa14: (TS22, RNA in situ) PMID:34321999
- Adcyap1r1: (TS22, RNA in situ) PMID:34321999; (TS22, immunohistochemistry) PMID:17115416
- Pak1: (TS22, immunohistochemistry) PMID:19819308; (TS23, immunohistochemistry) PMID:19819308
- Kif18a: (TS21, immunohistochemistry) PMID:29229923
- Cp: (TS24, immunohistochemistry) PMID:30077770
- Mospd3: (TS22, RNA in situ) PMID:34321999
- Plxna1: (TS22, RNA in situ) PMID:15661641
- Hs3st4: (TS24, RNA in situ) PMID:15944372
- Nipal1: (TS22, RNA in situ) PMID:34321999
- Tmsb10: (TS22, RNA in situ) PMID:34321999
- Tgfb2 (transforming growth factor, beta 2): (TS22, RNA in situ) PMID:34321999
- Rbm10: (TS22, RNA in situ) PMID:34321999
- Acss1: (TS22, RNA in situ) PMID:34321999
- Wif1: (TS24, RNA in situ) PMID:20436479; (TS20, RNA in situ) PMID:18586116; 2 more
- Pter: (TS22, RNA in situ) PMID:34321999
- Parva: (TS22, RNA in situ) PMID:34321999
- Ppp1cc: (TS22, RNA in situ) PMID:34321999
- Sufu: (TS22, RNA in situ) PMID:34321999
- Mthfd2: (TS22, RNA in situ) PMID:34321999
- Mcm10: (TS22, RNA in situ) PMID:34321999
- Fkbp9: (TS22, RNA in situ) PMID:18725516; (TS22, RNA in situ) PMID:34321999
- Fam53b (family with sequence similarity 53, member B): (TS22, RNA in situ) PMID:34321999
- Idh1: (TS22, RNA in situ) PMID:19521500
- Ints7: (TS22, RNA in situ) PMID:34321999
- Narf: (TS22, RNA in situ) PMID:34321999
- Topbp1: (TS22, RNA in situ) PMID:34321999
- Rtraf: (TS22, RNA in situ) PMID:19521500; (TS22, RNA in situ) PMID:21862448; 1 more
- Tmem168: (TS22, RNA in situ) PMID:19521500
- Shisa4: (TS22, RNA in situ) PMID:34321999
- A730089K16Rik: (TS22, RNA in situ) PMID:34321999
- Septin11: (TS20, RNA in situ) PMID:16420439; (TS24, RNA in situ) PMID:16420439; 2 more
- Pno1: (TS22, RNA in situ) PMID:19521500
- Rps17: (TS22, RNA in situ) PMID:19521500
- Golga7b: (TS22, RNA in situ) PMID:34321999
- Cst3: (TS20, RNA in situ) PMID:16420439; (TS24, RT-PCR) PMID:16420439; 4 more
- Rad23b (RAD23 homolog B, nucleotide excision repair protein): (TS22, RNA in situ) PMID:19521500
- Kmt2d: (TS22, RNA in situ) PMID:30186101; (TS22, RNA in situ) PMID:34321999
- Abhd6 (abhydrolase domain containing 6): (TS22, RNA in situ) PMID:34321999
- Notch2: (TS23, RNA in situ) PMID:12947105; (TS20, RNA in situ) PMID:11731257; 1 more
- Scara3: (TS22, RNA in situ) PMID:34321999
- Twist1: (TS22, RNA in situ) PMID:34321999
- Efnb1: (TS22, RNA in situ) PMID:34321999; (TS22, RNA in situ) PMID:20436479; 6 more
- Lbr: (TS22, RNA in situ) PMID:34321999; (TS22, RNA in situ) PMID:25391964
- Nsg1 (neuron specific gene family member 1): (TS22, RNA in situ) PMID:34321999
- Lhx6: (TS23, RNA in situ) PMID:21220100; (TS22, RNA in situ) PMID:21220100; 6 more
- Mga (MAX gene associated): (TS22, RNA in situ) PMID:19521500; (TS22, RNA in situ) PMID:34321999
- Cep152: (TS22, immunohistochemistry) PMID:35259752
- Ppp4r3a: (TS22, immunohistochemistry) PMID:24209749
- Dnmt3b: (TS22, RNA in situ) PMID:30186101; (TS22, RNA in situ) PMID:34321999
- Sorcs2: (TS24, RNA in situ) PMID:11165493
- Slc39a6: (TS22, RNA in situ) PMID:19521500
- Eml1: (TS20, RNA in situ) PMID:29229923
- Stk16: (TS22, RNA in situ) PMID:34321999
- Kif11: (TS22, RNA in situ) PMID:21862448; (TS22, RNA in situ) PMID:34321999
- Akr7a5: (TS22, RNA in situ) PMID:34321999
- Sox1: (TS22, RNA in situ) PMID:34321999; (TS22, RNA in situ) PMID:25391964
- Trappc2b: (TS22, RNA in situ) PMID:34321999
- Clns1a: (TS22, RNA in situ) PMID:19521500
- Gng4: (TS22, RNA in situ) PMID:34321999
- Insc: (TS20, immunohistochemistry) PMID:16301171
- Ssbp2: (TS24, RNA in situ) PMID:20436479; (TS20, RNA in situ) PMID:20436479; 2 more
- Dlx2: (TS24, RNA in situ) PMID:20436479; (TS20, RNA in situ) PMID:20436479; 1 more
- Atf4: (TS24, RNA in situ) PMID:20724472; (TS20, RNA in situ) PMID:20724472
- Epm2aip1: (TS22, RNA in situ) PMID:34321999
- Pea15b-ps: (TS22, RNA in situ) PMID:34321999
- Virma: (TS22, RNA in situ) PMID:34321999
- H4c9: (TS22, RNA in situ) PMID:34321999
- Jun: (TS24, RNA in situ) PMID:21862448; (TS22, RNA in situ) PMID:21862448; 1 more
- Fzd7: (TS22, RNA in situ) PMID:34321999
- Rgs8: (TS22, RNA in situ) PMID:34321999
- Aqp11: (TS22, RNA in situ) PMID:34321999
- Tle3: (TS22, RNA in situ) PMID:34321999; (TS24, RNA in situ) PMID:8645603; 2 more
- Slc16a14: (TS22, RNA in situ) PMID:34321999
- Lrrc14: (TS22, RNA in situ) PMID:19720120
- Hopx: (TS22, RNA in situ) PMID:34321999; (TS24, RNA in situ) PMID:15967424
- Baz2a: (TS22, RNA in situ) PMID:30186101; (TS22, RNA in situ) PMID:34321999
- Slc14a1: (TS22, RNA in situ) PMID:34321999
- Nell2: (TS23, RNA in situ) PMID:21267068
- Zfp609: (TS25, RNA in situ) PMID:28041881; (TS22, RNA in situ) PMID:28041881; 1 more
- Aldoa (aldolase A, fructose-bisphosphate): (TS22, RNA in situ) PMID:34321999
- Ppp1r14b (protein phosphatase 1, regulatory inhibitor subunit 14B): (TS22, RNA in situ) PMID:34321999
- Rcan1: (TS24, RNA in situ) PMID:11231093; (TS22, RNA in situ) PMID:11231093; 1 more
- Foxp1 (forkhead box P1): (TS22, RNA in situ) PMID:12687690; (TS20, immunohistochemistry) PMID:29141232; 4 more
- Dpp7: (TS22, RNA in situ) PMID:34321999
- Rad51ap1: (TS22, RNA in situ) PMID:34321999
- Ubtf: (TS22, RNA in situ) PMID:19521500
- Bmpr1a: (TS22, RNA in situ) PMID:34321999
- Ext1: (TS22, RNA in situ) PMID:34321999
- Avp: (TS22, RNA in situ) PMID:20436479; (TS24, RNA in situ) PMID:20436479; 1 more
- Rmst: (TS22, RNA in situ) PMID:20436479; (TS24, RNA in situ) PMID:20436479; 1 more
- Stx12: (TS20, immunohistochemistry) PMID:12172780; (TS23, immunohistochemistry) PMID:12172780; 1 more
- Ntn1: (TS23, immunohistochemistry) PMID:39000184
- Ppp1r21: (TS22, RNA in situ) PMID:34321999
- Tmem130: (TS22, RNA in situ) PMID:34321999
- Smad2: (TS22, RNA in situ) PMID:34321999
- Dbn1: (TS22, RNA in situ) PMID:34321999
- Arhgef1: (TS22, RNA in situ) PMID:34321999; (TS24, immunohistochemistry) PMID:27923664; 1 more
- Zyx: (TS22, RNA in situ) PMID:34321999
- Me2: (TS22, RNA in situ) PMID:19521500
- Rhebl1: (TS22, RNA in situ) PMID:34321999
- Zfta: (TS20, RNA in situ) PMID:20436479; (TS24, RNA in situ) PMID:20436479; 1 more
- Map4k4: (TS20, RNA in situ) PMID:11967148
- Herc1: (TS22, RNA in situ) PMID:34321999
- Phc1: (TS22, RNA in situ) PMID:34321999; (TS22, RNA in situ) PMID:30186101
- Tspo: (TS22, RNA in situ) PMID:34321999
- Vamp7: (TS22, RNA in situ) PMID:34321999
- Fzd2: (TS22, RNA in situ) PMID:21862448; (TS22, RNA in situ) PMID:34321999; 1 more
- Fermt3: (TS22, RNA in situ) PMID:34321999
- Ctnna1: (TS22, RNA in situ) PMID:34321999
- Mtmr7 (myotubularin related protein 7): (TS22, RNA in situ) PMID:34321999
- Cenpf: (TS22, RNA in situ) PMID:34321999
- Nme1 (NME/NM23 nucleoside diphosphate kinase 1): (TS22, RNA in situ) PMID:17033939; (TS23, RNA in situ) PMID:16082520
- Uhrf1: (TS22, RNA in situ) PMID:34321999; (TS22, RNA in situ) PMID:30186101
- Rora: (TS20, RNA in situ) PMID:20436479; (TS24, RNA in situ) PMID:20436479; 1 more
- Fn1: (TS22, RNA in situ) PMID:34321999; (TS22, RNA in situ) PMID:19521500; 1 more
- Shfl: (TS22, RNA in situ) PMID:20798045
- Mtx1: (TS22, RNA in situ) PMID:19521500
- Map2k1: (TS22, RNA in situ) PMID:34321999
- Nme3: (TS23, RNA in situ) PMID:16082520
- Ccnb1: (TS22, RNA in situ) PMID:34321999
- Zmynd8: (TS22, RNA in situ) PMID:34321999
- Nlrx1: (TS22, RNA in situ) PMID:34321999
- Eif2ak3: (TS22, RNA in situ) PMID:34321999
- Timm8b: (TS22, RNA in situ) PMID:34321999
- Ldlr: (TS22, RNA in situ) PMID:34321999
- Kif20a: (TS22, RNA in situ) PMID:34321999
- Parp8: (TS22, RNA in situ) PMID:34321999
- Rgcc: (TS22, RNA in situ) PMID:34321999
- F11r: (TS22, immunohistochemistry) PMID:27707753
- Fkbp14: (TS22, RNA in situ) PMID:34321999
- Rbpj: (TS22, RNA in situ) PMID:34321999
- Nfatc2: (TS22, RNA in situ) PMID:24352425; (TS22, RNA in situ) PMID:34321999
- Wapl: (TS22, RNA in situ) PMID:34321999
- Ppm1g: (TS22, RNA in situ) PMID:19521500
- Snap23: (TS22, RNA in situ) PMID:34321999
- Psip1: (TS22, RNA in situ) PMID:23818142
- Tnfrsf1a: (TS22, RNA in situ) PMID:34321999
- Gca: (TS22, RNA in situ) PMID:34321999
- Slc25a22: (TS22, RNA in situ) PMID:34321999
- Pum2: (TS22, RNA in situ) PMID:34321999
- Ruvbl1: (TS22, RNA in situ) PMID:30186101; (TS22, RNA in situ) PMID:34321999
- Ccne2: (TS20, immunohistochemistry) PMID:20863901
- Exo1 (exonuclease 1): (TS22, RNA in situ) PMID:34321999
- Asxl1: (TS22, RNA in situ) PMID:34321999
- Shc1: (TS22, RNA in situ) PMID:34321999
- Zfp788 (zinc finger protein 788): (TS22, RNA in situ) PMID:34321999
- Scrn1: (TS22, RNA in situ) PMID:21862448
- Arhgap1 (Rho GTPase activating protein 1): (TS22, RNA in situ) PMID:34321999
- Ptprk: (TS22, RNA in situ) PMID:34321999
- Epc1 (enhancer of polycomb homolog 1): (TS22, RNA in situ) PMID:30186101; (TS22, RNA in situ) PMID:34321999
- Lap3: (TS22, RNA in situ) PMID:34321999
- D16Ertd472e: (TS22, immunohistochemistry) PMID:27404227; (TS20, immunohistochemistry) PMID:27404227
- Bicd2: (TS22, RNA in situ) PMID:19521500
- Carhsp1: (TS22, RNA in situ) PMID:34321999
- Prpf40a: (TS22, RNA in situ) PMID:34321999
- Tomm20: (TS22, RNA in situ) PMID:34321999
- Nme2: (TS23, RNA in situ) PMID:16082520
- Pnrc2: (TS22, RNA in situ) PMID:34321999
- Nap1l5: (TS24, RNA in situ) PMID:20436479; (TS22, RNA in situ) PMID:20436479; 1 more
- C230098O21Rik: (TS22, RNA in situ) PMID:18725516
- Rorb: (TS20, RNA in situ) PMID:20436479; (TS24, RNA in situ) PMID:20436479; 1 more
- Traf4: (TS22, RNA in situ) PMID:34321999
- Cdc42ep4: (TS22, RNA in situ) PMID:34321999
- E2f5: (TS23, RNA in situ) PMID:25191221
- Acly (ATP citrate lyase): (TS22, RNA in situ) PMID:34321999
- Csrnp2: (TS22, RNA in situ) PMID:19521500
- Ppp2r2b: (TS22, RNA in situ) PMID:34321999
- Cpxm2 (carboxypeptidase X, M14 family member 2): (TS22, RNA in situ) PMID:34321999
- Jam3: (TS22, RNA in situ) PMID:34321999
- Tbl1x: (TS22, RNA in situ) PMID:19521500; (TS22, RNA in situ) PMID:34321999
- Scg5: (TS22, RNA in situ) PMID:34321999
- Pdcd10: (TS22, RNA in situ) PMID:16455310
- Zfyve21: (TS22, RNA in situ) PMID:34321999
- Dctd: (TS22, RNA in situ) PMID:34321999
- Cdh20: (TS24, RNA in situ) PMID:22102170; (TS22, RNA in situ) PMID:22102170; 1 more
- Cdc25c: (TS22, RNA in situ) PMID:34321999
- Atp1b3: (TS22, RNA in situ) PMID:34321999
- Prkd2: (TS22, RNA in situ) PMID:16377259
- Cbx6: (TS22, RNA in situ) PMID:34321999; (TS22, RNA in situ) PMID:30186101
- Asns: (TS22, RNA in situ) PMID:24139043; (TS22, RNA in situ) PMID:34321999
- Kif4: (TS22, RNA in situ) PMID:34321999
- Ireb2: (TS22, RNA in situ) PMID:34321999
- Smyd3: (TS22, RNA in situ) PMID:34321999
- Slc25a39: (TS23, RNA in situ) PMID:21267068
- Dpy19l1: (TS22, RNA in situ) PMID:22028030; (TS22, immunohistochemistry) PMID:22028030
- Trip6: (TS24, immunohistochemistry) PMID:25044744; (TS22, RNA in situ) PMID:20436479; 2 more
- Insm1: (TS20, RNA in situ) PMID:20436479; (TS24, RNA in situ) PMID:20436479; 6 more
- Sbno1: (TS22, RNA in situ) PMID:34321999
- Vac14: (TS22, RNA in situ) PMID:34321999
- Nherf1: (TS22, RNA in situ) PMID:34321999
- Csdc2: (TS24, RNA in situ) PMID:21862448
- Zfp367: (TS22, RNA in situ) PMID:34321999
- Pole2: (TS22, RNA in situ) PMID:34321999
- Cdh6: (TS24, RNA in situ) PMID:22102170; (TS24, RNA in situ) PMID:15142957; 3 more
- Sybu: (TS22, RNA in situ) PMID:34321999; (TS22, RNA in situ) PMID:18725516
- Efhd2: (TS22, RNA in situ) PMID:34321999
- Exosc7: (TS22, RNA in situ) PMID:33462115
- Nap1l1: (TS22, RNA in situ) PMID:20436479; (TS24, RNA in situ) PMID:20436479; 1 more
- Pard3: (TS22, RNA in situ) PMID:34321999
- Hmga2 (high mobility group AT-hook 2): (TS22, RNA in situ) PMID:19521500; (TS22, RNA in situ) PMID:34321999; 1 more
- Shh: (TS22, RNA in situ) PMID:34321999
- Cdk12: (TS22, RNA in situ) PMID:34321999
- Mbnl1: (TS22, RNA in situ) PMID:34321999
- Trp53bp1: (TS22, immunohistochemistry) PMID:21734301
- Gdpd1: (TS22, RNA in situ) PMID:34321999
- Setd5: (TS23, immunohistochemistry) PMID:32299058; (TS22, RNA in situ) PMID:34321999
- Sin3a: (TS22, immunohistochemistry) PMID:27399968; (TS22, RNA in situ) PMID:30186101; 2 more
- Echdc2: (TS22, RNA in situ) PMID:34321999
- Myo1b: (TS22, RNA in situ) PMID:21862448
- Aurkb: (TS22, RNA in situ) PMID:34321999; (TS22, RNA in situ) PMID:19521500; 1 more
- Mark2: (TS24, immunohistochemistry) PMID:18509032; (TS22, RNA in situ) PMID:18509032
- Adar: (TS22, RNA in situ) PMID:34321999
- C5ar1 (complement component 5a receptor 1): (TS22, immunohistochemistry) PMID:28455369; (TS20, immunohistochemistry) PMID:28455369; 2 more
- Hdac4: (TS22, RNA in situ) PMID:30186101; (TS22, RNA in situ) PMID:34321999
- Dbi: (TS24, RNA in situ) PMID:21862448; (TS23, RNA in situ) PMID:25191221; 1 more
- Fbxw7: (TS22, RNA in situ) PMID:34321999
- Tsc22d4 (Tsc22 domain family, member 4): (TS22, RNA in situ) PMID:34321999
- Snx12: (TS23, immunohistochemistry) PMID:22109349
- Heatr1: (TS23, RNA in situ) PMID:21267068
- Cit: (TS22, RNA in situ) PMID:34321999
- Gdap1: (TS22, RNA in situ) PMID:34321999
- Itch (itchy, E3 ubiquitin protein ligase): (TS22, RNA in situ) PMID:34321999
- Dync1h1: (TS22, RNA in situ) PMID:29229923; (TS21, immunohistochemistry) PMID:29229923
- Hspa8: (TS22, RNA in situ) PMID:34321999
- Pfkl: (TS22, RNA in situ) PMID:34321999
- Bicd1: (TS22, RNA in situ) PMID:34321999
- Fam181b: (TS22, RNA in situ) PMID:34321999
- Gsk3b: (TS22, RNA in situ) PMID:34321999; (TS23, RNA in situ) PMID:35401100; 2 more
- Adamts18 (ADAM metallopeptidase with thrombospondin type 1 motif 18): (TS22, RNA in situ) PMID:34321999
- Septin7: (TS22, RNA in situ) PMID:34321999
- Srsf9: (TS22, RNA in situ) PMID:23818142; (TS22, RNA in situ) PMID:19521500
- Exosc3: (TS22, RNA in situ) PMID:33462115
- Arhgef25: (TS22, RT-PCR) PMID:21873192
- Lamc1: (TS22, RNA in situ) PMID:34321999
- Tspan12: (TS22, RNA in situ) PMID:34321999
- Ybx3: (TS22, RNA in situ) PMID:19521500
- Brpf1: (TS22, RNA in situ) PMID:30186101; (TS22, RNA in situ) PMID:34321999
- Gtpbp1: (TS22, RNA in situ) PMID:19521500
- Csrp1: (TS22, RNA in situ) PMID:34321999; (TS22, RNA in situ) PMID:25391964
- Stradb: (TS22, RNA in situ) PMID:34321999
- Ints14: (TS22, RNA in situ) PMID:19521500
- Pomt2: (TS22, RNA in situ) PMID:34321999
- Fus: (TS22, RNA in situ) PMID:34321999
- Ppp1r9b: (TS22, RNA in situ) PMID:14550532
- Tubg1 (tubulin, gamma 1): (TS20, immunohistochemistry) PMID:39316454; (TS22, immunohistochemistry) PMID:35259752; 3 more
- Fkbp3: (TS22, RNA in situ) PMID:34321999
- Mirlet7d: (TS24, RNA in situ) PMID:31653921; (TS21, RNA in situ) PMID:31653921
- Disc1: (TS23, immunohistochemistry) PMID:27287808
- Rpl37a (ribosomal protein L37a): (TS22, RNA in situ) PMID:19521500
- Mtss1: (TS22, RNA in situ) PMID:34321999
- Lingo1: (TS24, immunohistochemistry) PMID:18186492
- Irs1: (TS22, RNA in situ) PMID:34321999
- Arl13b: (TS22, immunohistochemistry) PMID:35259752; (TS23, immunohistochemistry) PMID:39316454; 2 more
- Hbp1: (TS22, RNA in situ) PMID:34321999
- Zfp408: (TS22, RNA in situ) PMID:34321999
- Atp1a3: (TS22, RNA in situ) PMID:34321999
- Vim (vimentin): (TS21, immunohistochemistry) PMID:18231966; (TS24, western) PMID:12223406; 7 more
- Arnt2: (TS22, RNA in situ) PMID:34321999
- Chd4: (TS22, RNA in situ) PMID:34321999
- Mapkapk2: (TS22, RNA in situ) PMID:34321999
- Itgb1: (TS22, RNA in situ) PMID:34321999
- Mcm8: (TS22, RNA in situ) PMID:34321999
- Scn5a: (TS22, RNA in situ) PMID:34321999
- Mcm2 (minichromosome maintenance complex component 2): (TS20, RNA in situ) PMID:16420439; (TS22, RNA in situ) PMID:34321999; 2 more
- Smpd2: (TS22, RNA in situ) PMID:34321999
- Scrg1: (TS22, RNA in situ) PMID:34321999
- Eya1: (TS22, RNA in situ) PMID:34321999
- Prkca: (TS22, RNA in situ) PMID:34321999; (TS24, RNA in situ) PMID:15226823
- Scaf11: (TS22, RNA in situ) PMID:23818142
- Chchd5: (TS22, RNA in situ) PMID:34321999
- Crabp2: (TS22, RNA in situ) PMID:34321999
- Ptbp1: (TS22, immunohistochemistry) PMID:39532536
- Ntn4: (TS22, RNA in situ) PMID:34321999; (TS23, RNA in situ) PMID:21673655
- Mcm5: (TS24, RNA in situ) PMID:16420439; (TS22, RNA in situ) PMID:16420439; 2 more
- Cfl1: (TS23, RNA in situ) PMID:16919471; (TS22, RNA in situ) PMID:34321999
- Axin1: (TS24, RNA in situ) PMID:20436479; (TS20, RNA in situ) PMID:20436479; 1 more
- Nin: (TS22, RNA in situ) PMID:34321999; (TS24, immunohistochemistry) PMID:25741725
- Tulp3: (TS22, RNA in situ) PMID:34321999
- Isl1: (TS22, RNA in situ) PMID:19521500; (TS22, RNA in situ) PMID:20436479; 2 more
- Fgfrl1: (TS22, RNA in situ) PMID:34321999
- Miat: (TS22, RNA in situ) PMID:30186101; (TS22, RNA in situ) PMID:34321999
- Kcnj10: (TS22, RNA in situ) PMID:34321999
- Aurka: (TS22, RNA in situ) PMID:34321999
- Mrpl35: (TS22, RNA in situ) PMID:34321999
- Mir15b: (TS22, RNA in situ) PMID:25344561
- Ctse: (TS22, RNA in situ) PMID:34321999
- Zfp445: (TS24, RNA in situ) PMID:20436479; (TS20, RNA in situ) PMID:20436479; 1 more
- Dlx1: (TS20, RNA in situ) PMID:20436479; (TS20, RNA in situ) PMID:9876181; 2 more
- Kcnip1: (TS23, RNA in situ) PMID:21267068
- Rcl1: (TS22, RNA in situ) PMID:34321999; (TS22, RNA in situ) PMID:19521500
- Agap1: (TS22, RNA in situ) PMID:34321999
- Incenp: (TS22, RNA in situ) PMID:34321999
- Dmd: (TS23, RNA in situ) PMID:21267068; (TS22, RNA in situ) PMID:34321999
- Tgfb3: (TS22, RNA in situ) PMID:39532536; (TS22, RNA in situ) PMID:34321999
- Osbpl6: (TS22, RNA in situ) PMID:34321999
- Smad3: (TS22, RNA in situ) PMID:34321999
- Rb1: (TS20, immunohistochemistry) PMID:23622063; (TS22, RNA in situ) PMID:34321999
- Klf2: (TS22, RNA in situ) PMID:34321999
- Swap70: (TS22, RNA in situ) PMID:34321999
- Ncapd2: (TS22, RNA in situ) PMID:16420439; (TS20, RNA in situ) PMID:16420439; 1 more
- Arfgef3: (TS22, RNA in situ) PMID:34321999
- Tbc1d4: (TS22, RNA in situ) PMID:34321999
- Tjp2: (TS22, RNA in situ) PMID:34321999
- Gsx1: (TS22, RNA in situ) PMID:34321999
- Creb3l2 (cAMP responsive element binding protein 3-like 2): (TS22, RNA in situ) PMID:34321999
- Efemp2: (TS22, RNA in situ) PMID:34321999
- Aldh1b1: (TS22, RNA in situ) PMID:34321999
- Skap2: (TS22, RNA in situ) PMID:34321999
- Ephb1: (TS22, RNA in situ) PMID:34321999
- Mir543 (microRNA 543): (TS23, RNA in situ) PMID:24614228; (TS25, RNA in situ) PMID:24614228; 1 more
- Lamc3: (TS22, RNA in situ) PMID:34321999
- Cers2: (TS22, RNA in situ) PMID:34321999
- Gpc6: (TS22, RNA in situ) PMID:34321999
- Timm44: (TS22, RNA in situ) PMID:34321999
- Ddah1: (TS22, RNA in situ) PMID:18725516; (TS22, RNA in situ) PMID:34321999
- Htr1f: (TS22, RNA in situ) PMID:16824687; (TS24, RNA in situ) PMID:16824687
- Htatsf1: (TS22, RNA in situ) PMID:34321999
- Mcm3ap: (TS22, RNA in situ) PMID:19521500
- Coq8b: (TS22, RNA in situ) PMID:34321999
- Ntrk3: (TS24, RNA in situ) PMID:20436479; (TS22, RNA in situ) PMID:34321999; 2 more
- Mcm3: (TS24, RNA in situ) PMID:16420439; (TS20, RNA in situ) PMID:16420439; 3 more
- Kalrn: (TS22, RNA in situ) PMID:34321999
- Zbed3: (TS20, immunohistochemistry) PMID:33822906; (TS24, immunohistochemistry) PMID:33822906; 4 more

Structure: cerebral cortex ventricular layer
Identifier: EMAPA:17547
Parent terms: is a telencephalon ventricular layer; part of cerebral cortex
